Transcription factor: KCMF1 (potassium channel modulatory factor 1)
Species: Homo sapiens
Database: ChEA3 tissue library, ovary
Content: genes co-expressed with the factor in samples of this tissue

Co-expressed genes (300):
CLIC1P1, ABCF2P1, KCTD17, CH507-154B10.3, XBP1P1, TPRX2, MYOT, GAPDHP54, RBBP4P4, PCDHGB3, AC027612.4, CH17-333M13.1, OR7E7P, OR7E136P, SNX18P13, KIF17, SMIM10L2A, RXFP3, RP11-1029M24.4, RP11-599B13.6, RP11-304C12.4, EIF4EP4, IGHV3-65, RP5-1099D15.1, CACNG1,
UQCC4, NPM1P23, RP11-692E14.1, AC019181.3, RP11-680E19.2, SFPQ, RP4-620E11.4, PIH1D2, CEND1, KCNQ3, RP11-48O20.5, RPS15AP34, OR5AW1P, CYCSP43, ETDB, ANO7L1, WASHC1, RP11-4M23.7, ROBO3, TCTN2, RP11-374M1.10, ETF1, IGHV3-62, LL22NC03-80A10.11, RP11-598D12.4,
NUP62, ZSCAN1, RAB1C, CTC-507E12.1, SCAF8, PLA2G12AP1, AMMECR1LP1, RP11-550A18.1, RP11-12A20.7, ACKR5, MRPL38, NUTM2G, RP11-145O15.2, IFITM4P, POLR2MP1, RASL10A, ANKRD60, RP11-119F19.4, EEIG1, SPOCK3, AC092066.6, CTD-2521M24.13, CTD-2302E22.5, ARHGAP19-SLIT1, ZNF876P,
RPL35AP35, C17orf67, CBLN4, RP11-75A9.1, IRAK1BP1, SCN4A, AC007899.3, FAM209B, SEPTIN7P8, GPATCH3, NAA80, ZNF689, ZNF395, TRAF2, TMEM51, RP11-509P12.1, OR2W6P, TUBB4BP7, FOXH1, RP11-307P22.1, PEX11G, ZBTB2, KNOP1P4, RP11-259P6.3, VPS36,
MAP4K5, ISY1, SPACA6, GAPDHP16, CYP2D7, RAN, PRDX1, SIT1, ZNHIT6, TARBP2, CNIH1, PDLIM5, RP11-3K24.2, SNX3, PPP1R8P1, AC130360.8, IMMT, TTBK1, OLA1, ARR3, EXT1, RP11-56B16.1, VDAC2, LRRC66, COQ2,
UBLCP1, SLC25A3, C2orf80, CCT2, HMGN1P10, URB2, JPT2, PPP2CA, VDAC1, MST1L, TMEM203, RP11-408P14.1, RBBP9, GCFC2, ZNF416, PSMB7, UPRT, DESI2, ARHGDIB, MFF, ISY1-RAB43, DTD1, RPL6, SLC23A1, CENPS,
CTC-559E9.13, CCT4, SPATA24, RAB43P1, RAB5IF, RP11-343C2.7, DNAJC8, ARPC2, HNRNPAB, SAE1, TSN, RAB3IL1, PSMA1, CEP89, ATP1B3, NUDT18, NPM1, STAG3L1, NUDT21, DENR, AAGAB, SLC39A3, DACT1, RPSAP26, EEF1A1,
CRB3, ORMDL1, TPM3, TCP1, USP39, CTNNA1, DDI1, YWHAB, TMSB10, YWHAH, FBXO28, POLI, TBCE, BFAR, ABCE1, SLC71A2, RP11-141C7.2, CCNB1, REXO2, HSPA9, SBF1P1, XRCC6, DRP2, GDI2, KRT10-AS1,
GLRX3, PSMA5, XRCC5, CCT7, CSNK2A1, ENOPH1, EIF5, TUBA1C, DUTP6, METAP1, KARS1, FCF1P2, YBX1, FUT3, AFG3L2, PSMD1, EIF2S2, RP11-673C5.1, RAD23B, GRSF1, RRP36, NUTF2, ZCWPW1, SNX24, BNIP3P5,
RP11-5N11.1, RP11-309L24.6, MGME1, RAB3GAP1, TARS1, AL022067.1, NUDT5, CCT8, MRPS27, KPNA2, RRAS2, RP11-568G11.5, CCT5, RPL11, BTF3, NAP1L1, MRPL19, HNRNPDL, SRSF9, PPIHP1, AC245100.1, PRELID1P1, FNBP1P1, GLO1, ANXA5,
HMGN1, HUS1B, NAE1, SPIN1, NRAS, ANXA7, RP11-407A16.1, CDK2AP1, B3GLCT, SMARCD1, NEPNP, MSANTD3, SRPK1, CDC27, OXT, NXT1, RP11-187C18.3, FBLIM1, SET, USP10, GIPC3, ZFP91, BOD1, SKA2, CIAPIN1,
PI4K2B, PDCD2, DIMT1, NNAT, ARL8B, ATP6V1E1, EHD3, MELK, DPM1, VCP, PDE6D, AGPS, UBE2Z, MAPRE1, B4GALT2, PRKRA, TMPRSS5, RARS1, RP4-800M22.1, KPNB1, DCUN1D5, MCMBP, AGFG1, NUP54, PALS1
